anon-96CDa (uncharacterized protein)
Drosophila melanogaster, TFLink, small- and large-scale evidence

Targets (95):
- Acbp1 (Acyl-CoA binding protein 1)
- ACSL1
- Arl1 (ADP ribosylation factor-like 1)
- aru (arouser)
- aru-RA
- Bdp1 (B double prime 1)
- Best1 (Bestrophin 1)
- Brf (Brf RNA polymerase III subunit)
- brm (brahma)
- cbt (cabut)
- CG10413 (uncharacterized protein)
- CG11857 (uncharacterized protein)
- CG12214-RB
- CG1275 (uncharacterized protein)
- CG1607 (uncharacterized protein)
- CG1907 (uncharacterized protein)
- CG31789 (uncharacterized protein)
- CG32022 (uncharacterized protein)
- CG32115 (uncharacterized protein)
- CG3437 (uncharacterized protein)
- CG3552 (uncharacterized protein)
- CG3788 (uncharacterized protein)
- CG3961 (uncharacterized protein)
- CG42353 (uncharacterized protein)
- CG42354 (uncharacterized protein)
- CG5757 (uncharacterized protein)
- CG6511 (uncharacterized protein)
- CG6537
- CG6565 (uncharacterized protein)
- CG6833 (uncharacterized protein)
- CG7099 (uncharacterized protein)
- CG8034 (uncharacterized protein)
- CG8079 (uncharacterized protein)
- CG8132 (uncharacterized protein)
- CG8419 (uncharacterized protein)
- CG9216
- chas (chascon)
- Chro (Chromator)
- CIA30 (Complex I intermediate-associated protein, 30 kDa)
- cu (curled)
- Cyt-b5 (Cytochrome b5)
- Drat (Death resistor Adh domain containing target)
- eIF2Bbeta (eukaryotic translation initiation factor 2B subunit beta)
- Elp5 (Elongator complex protein 5)
- Ercc1 (Ercc1)
- Fkbp14 (FK506-binding protein 14)
- for (foraging)
- gish (gilgamesh)
- Gmppa (GDP-mannose pyrophosphorylase A)
- grh (grainy head)
- gw (gawky)
- Hrd3 (HMG-coA reductase degradation 3)
- Hs2st (Heparan sulfate 2-O-sulfotransferase)
- htk (hat-trick)
- Ing5 (Inhibitor of growth family member 5)
- larp (La related protein)
- mlt (mulet)
- Mon1 (Monensin sensitivity 1)
- MRP (Multidrug-Resistance like Protein 1)
- mRpL23 (mitochondrial ribosomal protein L23)
- mRpL41 (mitochondrial ribosomal protein L41)
- mRpS2 (mitochondrial ribosomal protein S2)
- mthl1 (methuselah-like 1)
- ND-MWFE (NADH dehydrogenase (ubiquinone) MWFE subunit)
- nrv1 (nervana 1)
- Pal1 (Peptidyl-alpha-hydroxyglycine-alpha-amidating lyase 1)
- PAN3 (Poly(A) specific ribonuclease subunit PAN3)
- Pdrg1 (Pdrg1 prefoldin-like subunit)
- ph-p (polyhomeotic proximal)
- Piezo (piezo)
- Pih1D1 (PIH1 domain containing 1)
- Pss (Phosphatidylserine synthase)
- Ptpmeg2 (Protein tyrosine phosphatase Meg2)
- PTPMT1 (Protein tyrosine phosphatase, mitochondrial 1)
- RanGAP (Ran GTPase activating protein)
- RpL34b (Ribosomal protein L34b)
- scb (scab)
- sds22 (sds22)
- sea (scheggia)
- Sema1a (Semaphorin 1a)
- Sesn (Sestrin)
- Shc (SHC-adaptor protein)
- shn (schnurri)
- shn-RC
- shop (shopper)
- SLC5A11 (Sodium/solute co-transporter-like 5A11)
- SMC2 (Structural maintenance of chromosomes 2)
- SNRPG (Small nuclear ribonucleoprotein G)
- Sox14 (Sox box protein 14)
- spi (spitz)
- SrpRbeta (Signal recognition particle receptor beta)
- Ssl1 (Suppressor of stem-loop mutation)
- TppII (Tripeptidyl-peptidase II)
- Ugalt (UDP-galactose transporter)
- Vha100-2 (Vacuolar H[+] ATPase 100kD subunit 2)
